# accessory pretectal nucleus

Organism: Danio rerio
Source: Alliance of Genome Resources curated wild-type expression
Aspect: zebrafish anatomy

Diencephalic nucleus that is part of the central pretectum and lies dorsolateral to the caudal pretectal nucleus. From Neuroanatomy of the Zebrafish Brain.

Genes expressed here (3):
- kiss1ra (KISS1 receptor a): (Adult, immunohistochemistry) PMID:31471710
- mir34a (microRNA 34a): (Adult, RNA in situ) PMID:17711588
- pcdh19 (protocadherin 19): (Adult, RNA in situ) PMID:25612302

Identifier: ZFA:0000714
Synonyms: APN; nucleus praetectalis accessorius
Parent terms: is a diencephalic nucleus; part of central pretectum
